# cerebrovascular disease

Organism: Mus musculus
Source: Alliance of Genome Resources disease annotations
Further genes annotated only to more specific terms: 695
Evidence codes: IEA electronic annotation

An vascular disease that is characterized by dysfunction of the blood vessels supplying the brain.

Associated genes (148):
- Adipoq (adiponectin, C1Q and collagen domain containing): marker via orthology, IEA based on ADIPOQ (Hsa)
- Agt (angiotensinogen): implicated via orthology, IEA based on AGT (Hsa)
- Myo5b (myosin VB): implicated via orthology, IEA based on MYO4 (Sce)
- C3 (complement component 3): marker via orthology, IEA based on C3 (Rno)
- Bnip3 (BCL2/adenovirus E1B interacting protein 3): marker via orthology, IEA based on Bnip3 (Rno)
- Gsk3b (glycogen synthase kinase 3 beta): implicated via orthology, IEA based on Gsk3b (Rno)
- Nqo1 (NAD(P)H dehydrogenase, quinone 1): marker via orthology, IEA based on Nqo1 (Rno)
- Gpx3 (glutathione peroxidase 3): marker via orthology, IEA based on GPX3 (Hsa)
- Serpina3j (serine (or cysteine) peptidase inhibitor, clade A (alpha-1 antiproteinase, antitrypsin), member 3J): implicated via orthology, IEA based on SERPINA3 (Hsa)
- Casp8 (caspase 8): marker via orthology, IEA based on Casp8 (Rno)
- Il6 (interleukin 6): implicated via orthology, IEA based on IL6 (Hsa) | marker via orthology, IEA based on Il6 (Rno)
- Rela (Rela proto-oncogene, NFKB subunit): implicated via orthology, IEA based on Rela (Rno)
- Irf9 (interferon regulatory factor 9): implicated via orthology, IEA based on Irf9 (Rno)
- Bnip3l (BCL2/adenovirus E1B interacting protein 3-like): marker via orthology, IEA based on Bnip3l (Rno)
- Csf3 (colony stimulating factor 3 (granulocyte)): implicated via orthology, IEA based on CSF3 (Hsa)
- Ddit3 (DNA-damage inducible transcript 3): marker via orthology, IEA based on Ddit3 (Rno)
- Myo5a (myosin VA): implicated via orthology, IEA based on MYO4 (Sce)
- Tlr4 (toll-like receptor 4): marker via orthology, IEA based on Tlr4 (Rno)
- Agtr1b (angiotensin II receptor, type 1b): implicated via orthology, IEA based on AGTR1 (Hsa)
- Cfhr4 (complement factor H-related 4): implicated via orthology, IEA based on CFH (Hsa)
- Serpina3i (serine (or cysteine) peptidase inhibitor, clade A, member 3I): implicated via orthology, IEA based on SERPINA3 (Hsa)
- Apoe (apolipoprotein E): implicated via orthology, IEA based on APOE (Hsa)
- Dag1 (dystroglycan 1): marker via orthology, IEA based on Dag1 (Rno)
- Col4a2 (collagen, type IV, alpha 2): implicated via orthology, IEA based on COL4A2 (Hsa)
- Plat (plasminogen activator, tissue): implicated via orthology, IEA based on Plat (Rno)
- Grp (gastrin releasing peptide): marker via orthology, IEA based on GRP (Hsa)
- Gli1 (GLI-Kruppel family member GLI1): marker via orthology, IEA based on Gli1 (Rno)
- Pkd1l1 (polycystic kidney disease 1 like 1): implicated via orthology, IEA based on PKD1L1 (Hsa)
- Dcx (doublecortin): marker via orthology, IEA based on Dcx (Rno)
- Icam1 (intercellular adhesion molecule 1): marker via orthology, IEA based on Icam1 (Rno)
- Hmox1 (heme oxygenase 1): implicated via orthology, IEA based on HMOX1 (Hsa), Hmox1 (Rno) | marker via orthology, IEA based on Hmox1 (Rno)
- Nos3 (nitric oxide synthase 3, endothelial cell): marker via orthology, IEA based on Nos3 (Rno)
- Ptgs2 (prostaglandin-endoperoxide synthase 2): marker via orthology, IEA based on Ptgs2 (Rno)
- Kcnj10 (potassium inwardly-rectifying channel, subfamily J, member 10): marker via orthology, IEA based on Kcnj10 (Rno)
- Mmp1b (matrix metallopeptidase 1b (interstitial collagenase)): implicated via orthology, IEA based on MMP1 (Hsa)
- Trf (transferrin): marker via orthology, IEA based on Tf (Rno)
- Npy (neuropeptide Y): marker via orthology, IEA based on Npy (Rno)
- Glce (glucuronyl C5-epimerase): implicated via orthology, IEA based on GLCE (Hsa)
- Col4a1 (collagen, type IV, alpha 1): implicated via orthology, IEA based on COL4A1 (Hsa)
- Smo (smoothened, frizzled class receptor): implicated via orthology, IEA based on Smo (Rno)
- Nfkbia (nuclear factor of kappa light polypeptide gene enhancer in B cells inhibitor, alpha): implicated via orthology, IEA based on Nfkbia (Rno)
- Mmp9 (matrix metallopeptidase 9): marker via orthology, IEA based on Mmp9 (Rno)
- Sqstm1 (sequestosome 1): marker via orthology, IEA based on Sqstm1 (Rno)
- Ngb (neuroglobin): marker via orthology, IEA based on Ngb (Rno)
- P2ry12 (purinergic receptor P2Y, G-protein coupled 12): implicated via orthology, IEA based on P2RY12 (Hsa)
- Mmp12 (matrix metallopeptidase 12): implicated via orthology, IEA based on Mmp12 (Rno)
- Nrg1 (neuregulin 1): marker via orthology, IEA based on NRG1 (Hsa)
- Cd14 (CD14 antigen): marker via orthology, IEA based on Cd14 (Rno)
- Mt1 (metallothionein 1): marker via orthology, IEA based on Mt1a (Rno)
- Hbb-b2 (hemoglobin, beta adult minor chain): marker via orthology, IEA based on Hbb-b1 (Rno)
- Pdcd10 (programmed cell death 10): marker via orthology, IEA based on Pdcd10 (Rno)
- Slc24a1 (solute carrier family 24 (sodium/potassium/calcium exchanger), member 1): marker via orthology, IEA based on Slc24a1 (Rno)
- Mt2 (metallothionein 2): marker via orthology, IEA based on Mt2 (Rno)
- Map3k5 (mitogen-activated protein kinase kinase kinase 5): marker via orthology, IEA based on Map3k5 (Rno)
- Aqp4 (aquaporin 4): marker via orthology, IEA based on Aqp4 (Rno) | implicated via orthology, IEA based on Aqp4 (Rno)
- Hbb-bs (hemoglobin, beta adult s chain): marker via orthology, IEA based on Hbb-b1 (Rno)
- Tmbim6 (transmembrane BAX inhibitor motif containing 6): marker via orthology, IEA based on Tmbim6 (Rno)
- Tnf (tumor necrosis factor): implicated via orthology, IEA based on TNF (Hsa) | marker via orthology, IEA based on Tnf (Rno)
- Serpina3a (serine (or cysteine) peptidase inhibitor, clade A, member 3A): implicated via orthology, IEA based on SERPINA3 (Hsa)
- Gsn (gelsolin): marker via orthology, IEA based on Gsn (Rno); IEA based on GSN (Hsa)
- Map1lc3a (microtubule-associated protein 1 light chain 3 alpha): marker via orthology, IEA based on Map1lc3a (Rno)
- Casp12 (caspase 12): marker via orthology, IEA based on Casp12 (Rno)
- Map3k7 (mitogen-activated protein kinase kinase kinase 7): marker via orthology, IEA based on Map3k7 (Rno)
- Cxcr4 (C-X-C motif chemokine receptor 4): implicated via orthology, IEA based on Cxcr4 (Rno)
- G6pd2 (glucose-6-phosphate dehydrogenase 2): implicated via orthology, IEA based on G6PD (Hsa)
- Mir23a (microRNA 23a): marker via orthology, IEA based on MIR23A (Hsa)
- Stat3 (signal transducer and activator of transcription 3): marker via orthology, IEA based on Stat3 (Rno)
- Trpm4 (transient receptor potential cation channel, subfamily M, member 4): marker via orthology, IEA based on Trpm4 (Rno)
- Shoc2 (Shoc2, leucine rich repeat scaffold protein): marker via orthology, IEA based on Shoc2 (Rno)
- Rad21 (RAD21 cohesin complex component): implicated via orthology, IEA based on Rad21 (Rno)
- Serpina3c (serine (or cysteine) peptidase inhibitor, clade A, member 3C): implicated via orthology, IEA based on SERPINA3 (Hsa)
- Ca2 (carbonic anhydrase 2): marker via orthology, IEA based on Ca2 (Rno)
- Agtr1a (angiotensin II receptor, type 1a): implicated via orthology, IEA based on AGTR1 (Hsa)
- Slc8b1 (solute carrier family 8 (sodium/lithium/calcium exchanger), member B1): marker via orthology, IEA based on Slc8b1 (Rno)
- Hspd1 (heat shock protein 1 (chaperonin)): marker via orthology, IEA based on Hspd1 (Rno)
- F2 (coagulation factor II): marker via orthology, IEA based on F2 (Hsa)
- Apex1 (apurinic/apyrimidinic endonuclease 1): marker via orthology, IEA based on Apex1 (Rno)
- F7 (coagulation factor VII): implicated via orthology, IEA based on F7 (Hsa)
- Flt1 (FMS-like tyrosine kinase 1): marker via orthology, IEA based on Flt1 (Rno)
- Myo5c (myosin VC): implicated via orthology, IEA based on MYO4 (Sce)
- Nfkb1 (nuclear factor of kappa light polypeptide gene enhancer in B cells 1, p105): implicated via orthology, IEA based on Nfkb1 (Rno)
- Shh (sonic hedgehog signaling molecule): marker via orthology, IEA based on Shh (Rno)
- Ntrk2 (neurotrophic tyrosine kinase, receptor, type 2): implicated via orthology, IEA based on Ntrk2 (Rno)
- Pik3cb (phosphatidylinositol-4,5-bisphosphate 3-kinase catalytic subunit beta): marker via orthology, IEA based on PIK3CB (Hsa)
- Hspb1 (heat shock protein family B (small) member 1): marker via orthology, IEA based on Hspb1 (Rno)
- Serpina3b (serine (or cysteine) peptidase inhibitor, clade A, member 3B): implicated via orthology, IEA based on SERPINA3 (Hsa)
- Hbb-b1 (hemoglobin, beta adult major chain): marker via orthology, IEA based on Hbb-b1 (Rno)
- Tacr1 (tachykinin receptor 1): implicated via orthology, IEA based on Tacr1 (Rno)
- Il1b (interleukin 1 beta): marker via orthology, IEA based on Il1b (Rno)
- Thbs2 (thrombospondin 2): marker via orthology, IEA based on Thbs2 (Rno)
- Mtor (mechanistic target of rapamycin kinase): implicated via orthology, IEA based on Mtor (Rno)
- Serpina3m (serine (or cysteine) peptidase inhibitor, clade A, member 3M): implicated via orthology, IEA based on SERPINA3 (Hsa)
- Ern1 (endoplasmic reticulum to nucleus signalling 1): implicated via orthology, IEA based on Ern1 (Rno)
- Anxa1 (annexin A1): marker via orthology, IEA based on Anxa1 (Rno)
- Epo (erythropoietin): implicated via orthology, IEA based on EPO (Hsa)
- Prkn (parkin RBR E3 ubiquitin protein ligase): marker via orthology, IEA based on Prkn (Rno)
- Atp6v1a (ATPase, H+ transporting, lysosomal V1 subunit A): marker via orthology, IEA based on Atp6v1a (Rno)
- Casp3 (caspase 3): marker via orthology, IEA based on Casp3 (Rno)
- Ccl20 (C-C motif chemokine ligand 20): marker via orthology, IEA based on Ccl20 (Rno)
- Mmp2 (matrix metallopeptidase 2): implicated via orthology, IEA based on Mmp2 (Rno)
- Relb (Relb proto-oncogene, NFKB subunit): implicated via orthology, IEA based on Relb (Rno)
- Bdnf (brain derived neurotrophic factor): implicated via orthology, IEA based on BDNF (Hsa)
- Ptch1 (patched 1): marker via orthology, IEA based on Ptch1 (Rno)
- Il1rn (interleukin 1 receptor antagonist): implicated via orthology, IEA based on IL1RN (Hsa) | marker via orthology, IEA based on Il1rn (Rno)
- Ireb2 (iron responsive element binding protein 2): marker via orthology, IEA based on Ireb2 (Rno)
- Yap1 (yes-associated protein 1): marker via orthology, IEA based on YAP1 (Hsa)
- Arhgef7 (Rho guanine nucleotide exchange factor): implicated via orthology, IEA based on arhgef7b (Dre)
- Hif1a (hypoxia inducible factor 1, alpha subunit): marker via orthology, IEA based on Hif1a (Rno)
- Casp9 (caspase 9): marker via orthology, IEA based on Casp9 (Rno)
- Mmp1a (matrix metallopeptidase 1a (interstitial collagenase)): implicated via orthology, IEA based on MMP1 (Hsa)
- Becn1 (beclin 1, autophagy related): marker via orthology, IEA based on Becn1 (Rno)
- Esr1 (estrogen receptor 1 (alpha)): marker via orthology, IEA based on Esr1 (Rno)
- Pdgfrb (platelet derived growth factor receptor, beta polypeptide): implicated via orthology, IEA based on Pdgfrb (Rno)
- Lcn2 (lipocalin 2): marker via orthology, IEA based on Lcn2 (Rno)
- Erbb4 (erb-b2 receptor tyrosine kinase 4): marker via orthology, IEA based on ERBB4 (Hsa)
- Lmna (lamin A): implicated via orthology, IEA based on LMNA (Hsa)
- Trem1 (triggering receptor expressed on myeloid cells 1): marker via orthology, IEA based on Trem1 (Rno); IEA based on TREM1 (Hsa)
- Cxcl1 (C-X-C motif chemokine ligand 1): marker via orthology, IEA based on Cxcl1 (Rno)
- Serpina3n (serine (or cysteine) peptidase inhibitor, clade A, member 3N): implicated via orthology, IEA based on SERPINA3 (Hsa)
- S100b (S100 protein, beta polypeptide, neural): marker via orthology, IEA based on S100B (Hsa)
- Tnc (tenascin C): marker via orthology, IEA based on Tnc (Rno)
- Serping1 (serine (or cysteine) peptidase inhibitor, clade G, member 1): implicated via orthology, IEA based on SERPING1 (Hsa)
- Serpina3k (serine (or cysteine) peptidase inhibitor, clade A, member 3K): implicated via orthology, IEA based on SERPINA3 (Hsa)
- Cyp3a13 (cytochrome P450, family 3, subfamily a, polypeptide 13): implicated via orthology, IEA based on CYP3A4 (Hsa)
- Nr1h3 (nuclear receptor subfamily 1, group H, member 3): implicated via orthology, IEA based on NR1H3 (Hsa)
- Tjp1 (tight junction protein 1): implicated via orthology, IEA based on Tjp1 (Rno)
- Cfh (complement component factor h): implicated via orthology, IEA based on CFH (Hsa)
- Abcc8 (ATP-binding cassette, sub-family C member 8): implicated via orthology, IEA based on Abcc8 (Rno)
- Sele (selectin, endothelial cell): implicated via orthology, IEA based on SELE (Hsa)
- Nlk (nemo like kinase): marker via orthology, IEA based on Nlk (Rno)
- Ppp1r1b (protein phosphatase 1, regulatory inhibitor subunit 1B): marker via orthology, IEA based on Ppp1r1b (Rno)
- F13a1 (coagulation factor XIII, A1 subunit): implicated via orthology, IEA based on F13A1 (Hsa)
- Hp (haptoglobin): implicated via orthology, IEA based on HP (Hsa)
- Hcn1 (hyperpolarization activated cyclic nucleotide gated potassium channel 1): marker via orthology, IEA based on Hcn1 (Rno)
- Serpina3f (serine (or cysteine) peptidase inhibitor, clade A, member 3F): implicated via orthology, IEA based on SERPINA3 (Hsa)
- Thbs1 (thrombospondin 1): marker via orthology, IEA based on Thbs1 (Rno)
- Mmp13 (matrix metallopeptidase 13): implicated via orthology, IEA based on Mmp13 (Rno)
- Plau (plasminogen activator, urokinase): implicated via orthology, IEA based on Plau (Rno)
- Cybb (cytochrome b-245, beta polypeptide): marker via orthology, IEA based on Cybb (Rno)
- Ager (advanced glycosylation end product-specific receptor): marker via orthology, IEA based on Ager (Rno)
- Gdnf (glial cell line derived neurotrophic factor): implicated via orthology, IEA based on Gdnf (Rno)
- Serpina3g (serine (or cysteine) peptidase inhibitor, clade A, member 3G): implicated via orthology, IEA based on SERPINA3 (Hsa)
- Nfkb2 (nuclear factor of kappa light polypeptide gene enhancer in B cells 2, p49/p100): implicated via orthology, IEA based on Nfkb2 (Rno)
- Nfe2l2 (nuclear factor, erythroid derived 2, like 2): marker via orthology, IEA based on Nfe2l2 (Rno)
- G6pdx (glucose-6-phosphate dehydrogenase X-linked): implicated via orthology, IEA based on G6PD (Hsa)
- Htr1b (5-hydroxytryptamine (serotonin) receptor 1B): marker via orthology, IEA based on Htr1b (Rno)
- Itgav (integrin alpha V): implicated via orthology, IEA based on ITGAV (Hsa)
- Hbb-bt (hemoglobin, beta adult t chain): marker via orthology, IEA based on Hbb-b1 (Rno)

Identifier: DOID:6713
Synonyms: brain vascular disorder; brain vascular disorders; cerebrovascular diseases; cerebrovascular disorder; cerebrovascular disorders; cerebrovascular insufficiencies
Parent terms: is a vascular disease; is a brain disease
Child terms with annotated genes: stroke (383); cerebral cavernous malformation (19); brain small vessel disease (25); basal ganglia cerebrovascular disease (1); periventricular leukomalacia (2); intracranial arterial disease (235); intracranial vasospasm (4); brain ischemia (581); carotid artery disease (138); brain infarction (276); intracranial embolism (1); central nervous system vasculitis (36); cerebrovascular benign neoplasm (1); vascular dementia (38); Intracranial Hemorrhages (1); Intracranial Embolism and Thrombosis (4)
